Organism: Homo sapiens
Source: miEAA, miRPathDB WikiPathways mature

microRNAs (49):
hsa-miR-101-3p, hsa-miR-106a-5p, hsa-miR-106b-5p, hsa-miR-1231, hsa-miR-1268a, hsa-miR-1268b, hsa-miR-135a-3p, hsa-miR-142-5p, hsa-miR-143-3p, hsa-miR-17-5p, hsa-miR-181a-5p, hsa-miR-182-5p, hsa-miR-18a-5p, hsa-miR-18b-5p, hsa-miR-191-5p, hsa-miR-199a-3p, hsa-miR-19a-3p, hsa-miR-203a-3p, hsa-miR-204-5p, hsa-miR-205-5p, hsa-miR-20a-5p, hsa-miR-20b-5p, hsa-miR-28-5p, hsa-miR-4301, hsa-miR-448,
hsa-miR-4519, hsa-miR-4643, hsa-miR-4675, hsa-miR-4704-3p, hsa-miR-4735-3p, hsa-miR-4741, hsa-miR-483-5p, hsa-miR-487a-3p, hsa-miR-494-3p, hsa-miR-499a-3p, hsa-miR-499b-3p, hsa-miR-5000-5p, hsa-miR-519d-3p, hsa-miR-520f-3p, hsa-miR-532-3p, hsa-miR-550a-3p, hsa-miR-5590-3p, hsa-miR-585-3p, hsa-miR-6750-5p, hsa-miR-6786-3p, hsa-miR-6822-5p, hsa-miR-6834-5p, hsa-miR-9-3p, hsa-miR-93-5p

microRNA set: Serotonin Receptor 4/6/7 and NR3C Signaling
